Organism: Homo sapiens
Source: Rat Genome Database disease ontology annotations
Evidence codes: EXP inferred from experiment; IAGP association of genotype and phenotype; IEP expression pattern; ISO sequence orthology

Genes annotated directly (18):
- SPRR1A (small proline rich protein 1A): EXP from CTD PMID:8617999
- PTGS2 (prostaglandin-endoperoxide synthase 2): EXP from CTD PMID:12151359
- NQO1 (NAD(P)H quinone dehydrogenase 1): EXP from CTD PMID:9496914
- EGFR (epidermal growth factor receptor): EXP from CTD PMID:8603490 | susceptibility, ISO PMID:10943841
- TYR (tyrosinase): treatment, ISO PMID:15007389
- MMP2 (matrix metallopeptidase 2): treatment, ISO PMID:20619141
- MAP2K4 (mitogen-activated protein kinase kinase 4): ISO PMID:20610622
- ERBB2 (erb-b2 receptor tyrosine kinase 2): EXP from CTD PMID:8603490
- CDKN1A (cyclin dependent kinase inhibitor 1A): EXP from CTD PMID:12151359; IEP PMID:11684723; ISO PMID:10430900
- TGFA (transforming growth factor alpha): EXP from CTD PMID:8603490
- PLA2G4A (phospholipase A2 group IVA): ISO PMID:16621493
- HRAS (HRas proto-oncogene, GTPase): EXP from CTD PMID:8330346
- PTGES (prostaglandin E synthase): ISO PMID:16621493
- CCND1 (cyclin D1): EXP from CTD PMID:12151359
- CBL (Cbl proto-oncogene): IAGP from ClinVar PMID:20694012
- ODC1 (ornithine decarboxylase 1): EXP from CTD PMID:17928125
- SOD2 (superoxide dismutase 2): EXP from CTD PMID:11507057
- TGFB1 (transforming growth factor beta 1): EXP from CTD PMID:20172950 | disease progression, ISO PMID:7954410

Further genes annotated to more specific terms (59):
TLR4, CIB1, GSDMB, KIR3DS1, TAP1, BIRC2, KDR, MYD88, IL2, KRT10, RHOH, NLRP3, CCL20, KIR2DS5, MAPK8, TNFRSF18, TLR7, NLRP1, CD274, NCR1, CXCR4, TLR2, TLR9, MIR21, PTPN6,
IL6, TMC8, IL4, IFNA6, CD8A, VEGFA, TLR3, IL10, TMC6, TNF, HLA-DQB1, PDCD1, IL32, IL7, TLR8, CLU, TP53, TRPV3, FOXP3, KIR2DS1, IL12B, IL21, SERPINA3, CTLA4, PTPN11,
HLA-DRB1, ITGAL, BIRC3, NRG1, HGF, KLRK1, FGF10, SERPINF1, KRT16

Disease: papilloma
A cell type benign neoplam that is composed of epithelial tissue on papillae of vascularized connective tissue.
Identifier: DOID:2615
Synonyms: papillomas; papillomatoses; papillomatosis
Parent terms: is a cell type benign neoplasm; is a squamous cell neoplasm
Child terms with annotated genes: recurrent respiratory papillomatosis (13); focal nonepidermolytic palmoplantar keratoderma (2); squamous cell papilloma (2); choroid plexus papilloma (1); skin papilloma (41); inverted papilloma (4); Ichthyosis Hystrix Gravior (1); Laryngeal Papillomatosis (3)
